Organism: Rattus norvegicus
Source: Rat Genome Database disease ontology annotations
Evidence codes: ISO sequence orthology

Genes annotated directly (1):
- Epb42 (erythrocyte membrane protein band 4.2): ISO from CTD; ISO from OMIM; ISO from ClinVar PMID:10406914

Disease: hereditary spherocytosis type 5
A hereditary spherocytosis that has material basis in a mutation of the EPB42 gene on chromosome 15q15.2.
Identifier: DOID:0110920
Synonyms: EPB42-RELATED CONDITION; hereditary spherocytosis 5; HS5; SPH5; spherocytosis type 5
Parent terms: is a autosomal recessive disease; is a hereditary spherocytosis
